Organism: Canis lupus familiaris
Source: Gene Ontology annotations
Aspect: biological process
Evidence codes: IEA electronic annotation

Genes annotated directly (3):
- CYSRT1 (cysteine rich tail 1): involved in, IEA
- FN1 (fibronectin 1): involved in, IEA
- DDB1 (damage specific DNA binding protein 1): involved in, IEA

GO term: biological process involved in interaction with symbiont
An interaction between two organisms living together in more or less intimate association. The term symbiont is used for the smaller (macro) of the two members of a symbiosis; the various forms of symbiosis include parasitism, commensalism and mutualism.
Identifier: GO:0051702
Parent terms: is a biological process involved in symbiotic interaction
